Organism: Schizosaccharomyces pombe
Source: Gene Ontology annotations
Aspect: biological process
Evidence codes: IBA biological aspect of ancestor; IMP mutant phenotype

Genes annotated directly (2):
- epr1 (ATPase co-chaperone protein): involved in, IMP PMID:32735772
- hva22 (ER membrane organization protein, HVA22/TB2/DP1 family protein): involved in, IMP PMID:37191320; IMP (happens during cellular response to nitrogen starvation) PMID:37939137; IMP (happens during response to endoplasmic reticulum stress) PMID:37939137

Genes annotated directly: involved in, IBA (4):
atg1803, atg3, atg1801, atg1802

Further genes annotated to more specific terms (16):
atg1 atg11 atg12 atg13 atg15 atg17 atg2 atg24 atg2402 atg4 atg5 atg7 atg9 osh2 osh3 osh6

GO term: nucleophagy
A form of autophagy, by which damaged or non-essential parts of the nucleus, or even an entire nucleus is degraded.
Identifier: GO:0044804
Synonyms: autophagy of nucleus
Parent terms: is a macroautophagy
Child terms with annotated genes: piecemeal microautophagy of the nucleus (16)
